Organism: Homo sapiens
Source: Probes & Drugs

Targets (8):
- RORC (RAR related orphan receptor C): biochemical pActivity 4.68
- HTT (huntingtin): biochemical pActivity 5.25
- ALDH1A1 (aldehyde dehydrogenase 1 family member A1): biochemical pActivity 5.75
- PKM (pyruvate kinase M1/2): biochemical pActivity 4.4
- MAPT (microtubule associated protein tau): biochemical pActivity 5.05
- CTDSP1 (CTD small phosphatase 1): biochemical pActivity 5.41
- POLB (DNA polymerase beta): biochemical pActivity 5.25
- NCOA3 (nuclear receptor coactivator 3): cellular pActivity 5.1

Compound: WAY-346793
